# Compton-North congenital myopathy

Organism: Homo sapiens
Source: GenCC gene-disease validity submissions

Genes (1):
- CNTN1 (contactin 1): moderate (autosomal recessive, Ambry Genetics); strong (autosomal recessive, Labcorp Genetics (formerly Invitae)) PMID:19026398 PMID:22242131; supportive (autosomal recessive, Orphanet) PMID:19026398

Identifier: MONDO:0012929
